Organism: Homo sapiens
Source: ChEA3 tissue library, brain
Content: genes co-expressed with the factor in samples of this tissue

Co-expressed genes (300):
HOXB3, HOXB4, RPS13, AC016739.2, IGDCC3, RGMA, HOXB2, DTX4, HOXD3, CRABP2, IRX3, CTB-63M22.1, PCDH8, ACKR3, RPL10A, RPL22, HES5, RPL28, RPL36, RPS16, RPS2, RPL13, NOP53, RANBP1, RPS25,
HOXB5, RPS21, RPL11, RPL13A, RPL17, HNRNPAB, RPL7A, RPSA, RPLP0P2, YBX1, RPS24, RPL12, NACA, HNRNPM, SOX3, RPL19, HOXD8, ZNF90, RPS26, AC090498.1, RPL32, STAB1, BTF3, RBP1, RPS5,
FBL, RPL18, RPL24, IGF2BP1, RPL6, MARCKSL1, RPS17, RPL17-C18orf32, RPS6, H3-3A, RPL35, PCBP2, PRDM13, RPL23, AC018738.2, HOXA5, TSPAN18, FAU, HOXA4, RPLP2, IRX5, RPL31, AC010970.2, RPS23, ANP32B,
HOXB8, RPS19, NACA4P, HOXA3, IRX1, LSM4, AC009336.19, RPL38, RPL27, UBA52, RPS29, RP11-452G18.2, RPL30, RPS28, RP11-864N7.2, GREB1, LRRC75A, EIF3F, CENPV, PABPC1, RACK1, HES4, RP11-36C20.1, ATP5F1AP2, RPS20,
RPS27, DEFA9P, EIF3K, NUCLEOLIN, PABPN1, RPL14, RP4-765C7.2, HOXD4, RPL36A, HNRNPD, RPL35A, CTD-2287O16.1, SRSF9, RPL26, CD24, RPL37, COX5A, AC006386.1, AC012005.1, RP11-476J6.1, RPL4, JPT1, HOXB9, PCBP1, RPS4XP1,
RP11-691N7.6, MIDN, ELFN1, RPS8, RPS15, SMARCA4, EEF1B2, NDUFC2-KCTD14, COX7C, SNRPD1, SNRPF, RP11-621K7.1, TMA7, RPL3P4, RPS10, RPL18A, LOC102724594, RPL39P31, RPL37A, FUS, RPL23A, PDPN, NME2, CBX1, HMGN1,
MNX1, POU3F2, FAM110A, SMARCC1, RPL36AL, CTD-2335O3.2, RP11-254G11.1, MEX3A, RPS28P7, ZNF503, HOXC5, ATP5MG, UQCRFS1, RP1-199H16.6, ECI1, EIF3H, RPLP1, ODC1, LAPTM4B, DEFB133, MTA1, RPL21P7, NAP1L1P1, MCMDC2, MACROH2A2,
RP11-170L3.2, RPS18, LA16C-60G3.6, TMEM258, RPL21P122, RCOR2, RP11-234N17.1, NDUFS6, SMARCD1, AC000089.3, HOXB6, PHB2, KIF26A, RP3-417G15.1, UGT1A9, TCF3, RPL5P29, RP3-476K8.4, SLC6A18, RCN1, TRIM71, NKX1-1, TKT, UBE2I, SELENOH,
YIPF2, RANP9, LHX3, CYP2A7P1, HNRNPA1, GATC, GFRA1, KHDRBS1, RPL5, BTG1, NCOR1P3, EIF5AL1, DEFB4B, RPL12P38, AC073850.6, AC006022.4, RPL10, RPL5P3, ATP5F1E, EEF1A1P40, ALKBH7, RNF122, HNRNPA3, TYMS, UGT2B25P,
PDCD5, RP11-369K17.2, CTC-260E6.7, CYP46A4P, ONECUT2, SLC25A3, RP11-475C16.1, MED15P4, UGT1A13P, PRICKLE4, RP11-393K12.4, MTCO3P22, OR56A7P, RP11-93O14.1, UXT, RP11-160C18.4, CHEK2P5, UGT2B24P, RP1-154J13.3, RPL36A-HNRNPH2, SNRPCP18, RP11-587P21.1, RP11-121C1.1, CSTP2, C1QBP,
NOL7, FAM231C, FAM90A22, ONECUT1, ANKRD19P, RP11-338I24.1, RP1-107N3.2, RPS12, AC074033.1, KRTAP19-3, RPS9, NDUFAB1, IGKV2-29, OR7H2P, CTD-2151L9.2, MTCO3P46, ELOB, MTND5P34, SNRPA, NPAP1P7, MTND4LP21, SLC29A4P2, RP11-374I15.1, RP11-349G13.2, RP11-213L8.1,
IGHV3OR16-6, OR6C69P, CYP2C60P, CDT1, GRAMD4P8, RP11-1267H10.4, RP11-359H3.4, DEFA10P, CYB5AP5, RP11-449D8.3, CTC-788C1.2, CYP4A44P, LCE2D, RP11-643A5.1, PPP1R26P5, RP11-138A23.1, GU182343.7, DPRXP7, TRBV24OR9-2, RPL34P29, MTATP6P30, RP11-500M10.1, RP1-202I21.3, ARAFP1, BUB1P1

Transcription factor: HOXC4 (homeobox C4)
